Organism: Homo sapiens
Source: Enrichr library GeDiPNet 2023
Set type: genes associated with a disease
Resource: http://gedipnet.bicnirrh.res.in/

Genes (13):
- PEX1 (peroxisomal biogenesis factor 1)
- PEX10 (peroxisomal biogenesis factor 10)
- PEX11B (peroxisomal biogenesis factor 11 beta)
- PEX12 (peroxisomal biogenesis factor 12)
- PEX13 (peroxisomal biogenesis factor 13)
- PEX14 (peroxisomal biogenesis factor 14)
- PEX16 (peroxisomal biogenesis factor 16)
- PEX19 (peroxisomal biogenesis factor 19)
- PEX2 (peroxisomal biogenesis factor 2)
- PEX26 (peroxisomal biogenesis factor 26)
- PEX3 (peroxisomal biogenesis factor 3)
- PEX5 (peroxisomal biogenesis factor 5)
- PEX6 (peroxisomal biogenesis factor 6)

Set: Infantile Refsum Disease
